Organism: Homo sapiens
Source: Enrichr library Rare Diseases GeneRIF Gene Lists
Set type: genes associated with a disease
Resource: https://www.ncbi.nlm.nih.gov/gene/about-generif

Genes (11):
- GJA3 (gap junction protein alpha 3)
- HSF4 (heat shock transcription factor 4)
- ADAMTSL4 (ADAMTS like 4)
- CLPB (ClpB family mitochondrial disaggregase)
- CRYGB (crystallin gamma B)
- CRYBA1 (crystallin beta A1)
- GJA8 (gap junction protein alpha 8)
- CRYAA (crystallin alpha A)
- CRYGC (crystallin gamma C)
- CRYBB2 (crystallin beta B2)
- EGFR (epidermal growth factor receptor)

Gene list: Cataract zonular
